nhr-179 (NR LBD domain-containing protein)
Caenorhabditis elegans, GTRD 18.06

Method: at least one ChIP-seq meta-cluster of the factor in the promoter, -1000 to +100 bp from the transcription start site

Bound genes (4):
C47E8.11, ZK994.7, gasr-8, ZK994.t2
